Curated Gene Ontology annotations of one organism
Evidence codes: ISS sequence or structural similarity

cytoplasm (cellular component, GO:0005737)
- cort (Protein cortex): located in, ISS

Organism: Heliconius erato
